Gene set: Olivopontocerebellar atrophy
Species: Homo sapiens
Database: Enrichr library Rare Diseases GeneRIF Gene Lists
Set type: genes associated with a disease
Resource: https://www.ncbi.nlm.nih.gov/gene/about-generif

Genes (14):
AMPD2 CASK EXOSC3 FMR1 MAPT PLP1 PMM2 RARS2 SEPSECS SNCA SPTAN1 SQSTM1 TSEN54 VLDLR
